# Feingold syndrome

Organism: Rattus norvegicus
Source: Alliance of Genome Resources disease annotations
Evidence codes: IEA electronic annotation

A syndrome characterized by variable combinations of microcephaly, limb malformations, esophageal and duodenal atresias, and learning disability/mental retardation.

Associated genes (2):
- Mycn (MYCN proto-oncogene, bHLH transcription factor): implicated via orthology, IEA based on MYCN (Hsa)
- Mycs (myc-like oncogene, s-myc protein): implicated via orthology, IEA based on MYCN (Hsa)

Identifier: DOID:0060464
Synonyms: Brunner Winter syndrome; digital anomalies with short palpebral fissures and atresia of esophagus or duodenum; FGLDS; microcephaly and digital abnormalities with normal intelligence; microcephaly-digital anomalies-normal intelligence syndrome; Microcephaly, Mental Retardation, and Tracheoesophageal Fistula Syndrome
Parent terms: is a autosomal dominant disease; is a intellectual disability; is a microcephaly; is a syndrome; is a Congenital Limb Deformities; is a Tracheoesophageal Fistula
